Signature: StemCell_Cui05_113genes
Species: Homo sapiens
Database: GeneSigDB
Description: TableS4. Classification of cAMP-Regulated Genes. Complete list of genes regulated by cAMP. Genes are classified by function and fold change from control is shown. a Fold change comparing glutathione (GSH) to dibutryl cAMP (Bt2cAMP) plus GSH-treated cells is expressed as the mean ± SE (N = 7). b Represented by more than one probe set on the microarray that reached statistical significance; each result is shown
Tissue: Stem Cell
Study organism: Human
Platform: affy_HuGeneFL
Source paper: PMID 16269079, TableS41

Genes (106):
- ADRB2 (adrenoceptor beta 2)
- ALCAM (activated leukocyte cell adhesion molecule)
- ARF6 (ARF GTPase 6)
- BTG1 (BTG anti-proliferation factor 1)
- BYSL (bystin like)
- C5AR1 (complement C5a receptor 1)
- CCL2 (C-C motif chemokine ligand 2)
- CCNA1 (cyclin A1)
- CD180 (CD180 molecule)
- CD300C (CD300c molecule)
- CD44 (CD44 molecule (IN blood group))
- CD48 (CD48 molecule)
- CDK4 (cyclin dependent kinase 4)
- CHKA (choline kinase alpha)
- CLINT1 (clathrin interactor 1)
- CREM (cAMP responsive element modulator)
- CSK (C-terminal Src kinase)
- CUL2 (cullin 2)
- CXCL2 (C-X-C motif chemokine ligand 2)
- CYTH1 (cytohesin 1)
- DAXX (death domain associated protein)
- DDX21 (DExD-box helicase 21)
- DHCR24 (24-dehydrocholesterol reductase)
- DNAJC2 (DnaJ heat shock protein family (Hsp40) member C2)
- DUSP4 (dual specificity phosphatase 4)
- EIF3A (eukaryotic translation initiation factor 3 subunit A)
- FCAR (Fc alpha receptor)
- FCGR1A (Fc gamma receptor Ia)
- FCGR2A (Fc gamma receptor IIa)
- FOS (Fos proto-oncogene, AP-1 transcription factor subunit)
- FOSL2 (FOS like 2, AP-1 transcription factor subunit)
- FPGS (folylpolyglutamate synthase)
- FPR2 (formyl peptide receptor 2)
- GFI1 (growth factor independent 1 transcriptional repressor)
- GK (glycerol kinase)
- GNA13 (G protein subunit alpha 13)
- GNA15 (G protein subunit alpha 15)
- GOLIM4 (golgi integral membrane protein 4)
- GPC1 (glypican 1)
- GPR18 (G protein-coupled receptor 18)
- GPR183 (G protein-coupled receptor 183)
- HCFC1 (host cell factor C1)
- HIF1A (hypoxia inducible factor 1 subunit alpha)
- HLA-A (major histocompatibility complex, class I, A)
- HLA-E (major histocompatibility complex, class I, E)
- HMGCR (3-hydroxy-3-methylglutaryl-CoA reductase)
- HTRA1 (HtrA serine peptidase 1)
- IER3 (immediate early response 3)
- IL1B (interleukin 1 beta)
- INHBA (inhibin subunit beta A)
- IQGAP1 (IQ motif containing GTPase activating protein 1)
- IQGAP2 (IQ motif containing GTPase activating protein 2)
- ISG20 (interferon stimulated exonuclease gene 20)
- ITGAX (integrin subunit alpha X)
- JOSD1 (Josephin domain containing 1)
- KANK1 (KN motif and ankyrin repeat domains 1)
- KYNU (kynureninase)
- LAMB3 (laminin subunit beta 3)
- LDLR (low density lipoprotein receptor)
- LMO2 (LIM domain only 2)
- LTBR (lymphotoxin beta receptor)
- MAP2K3 (mitogen-activated protein kinase kinase 3)
- MARCKS (myristoylated alanine rich protein kinase C substrate)
- MARF1 (meiosis regulator and mRNA stability factor 1)
- MCL1 (MCL1 apoptosis regulator, BCL2 family member)
- MMP19 (matrix metallopeptidase 19)
- MNDA (myeloid cell nuclear differentiation antigen)
- MSMO1 (methylsterol monooxygenase 1)
- MYB (MYB proto-oncogene, transcription factor)
- MYBPH (myosin binding protein H)
- MYO1E (myosin IE)
- NOLC1 (nucleolar and coiled-body phosphoprotein 1)
- NOP2 (NOP2 nucleolar protein)
- NR4A1 (nuclear receptor subfamily 4 group A member 1)
- OLR1 (oxidized low density lipoprotein receptor 1)
- OSM (oncostatin M)
- PDCD2 (programmed cell death 2)
- PDE4B (phosphodiesterase 4B)
- PIM1 (Pim-1 proto-oncogene, serine/threonine kinase)
- PLA2G4A (phospholipase A2 group IVA)
- PLAUR (plasminogen activator, urokinase receptor)
- PPARD (peroxisome proliferator activated receptor delta)
- PPBP (pro-platelet basic protein)
- PRKAR1A (protein kinase cAMP-dependent type I regulatory subunit alpha)
- PSEN2 (presenilin 2)
- PUM3 (pumilio RNA binding family member 3)
- RAB32 (RAB32, member RAS oncogene family)
- RBM25 (RNA binding motif protein 25)
- RGS2 (regulator of G protein signaling 2)
- RPL11 (ribosomal protein L11)
- RRS1 (regulator of ribosome synthesis 1)
- SDC4 (syndecan 4)
- SEPHS2 (selenophosphate synthetase 2)
- SFSWAP (splicing factor SWAP)
- SMAD3 (SMAD family member 3)
- SMOX (spermine oxidase)
- SPN (sialophorin)
- SRF (serum response factor)
- TAF7 (TATA-box binding protein associated factor 7)
- TCF4 (transcription factor 4)
- TGFBI (transforming growth factor beta induced)
- TRIM14 (tripartite motif containing 14)
- UMPS (uridine monophosphate synthetase)
- WDR43 (WD repeat domain 43)
- ZEB1 (zinc finger E-box binding homeobox 1)
- ZFP36 (ZFP36 zinc finger CCCH-type)
